Meloxicam Action Pathway
Rattus norvegicus, SMPDB, Enrichment Map gene sets

Identifier: SMP0000106
Note: members projected from human orthologs

Genes (25):
Akr1c3 Alox12 Alox12b Alox15 Alox15b Alox5 Cbr1 Cyp2b2 Cyp2e1 Cyp2j4 Cyp2u1 Cyp4f17 Cyp4f18 Cyp4f4 Ephx2 Gpx1 Lta4h Ltc4s Prxl2b Ptgds Ptges Ptgis Ptgs1 Ptgs2 Tbxas1
